microRNA set: neurofilament (GO:0005883)
Species: Mus musculus
Database: miEAA, GO Annotations indirect mature

microRNAs (27):
- mmu-miR-669m-5p
- mmu-let-7b-5p
- mmu-miR-210-3p
- mmu-miR-466k
- mmu-miR-15a-5p
- mmu-miR-297a-5p
- mmu-miR-541-5p
- mmu-miR-466d-5p
- mmu-miR-31-5p
- mmu-miR-758-3p
- mmu-miR-466m-5p
- mmu-miR-466j
- mmu-miR-340-5p
- mmu-miR-466n-5p
- mmu-miR-9-5p
- mmu-miR-3065-5p
- mmu-miR-17-5p
- mmu-miR-136-5p
- mmu-miR-124-3p
- mmu-miR-223-3p
- mmu-miR-451a
- mmu-miR-466l-5p
- mmu-miR-466h-5p
- mmu-miR-200a-3p
- mmu-miR-466i-5p
- mmu-miR-199b-3p
- mmu-miR-466f
